hsa-miR-130b-3p
Homo sapiens, ENCORI (starBase), predicted sites supported by Argonaute CLIP-seq

Targets (2263):
AAK1, AASDHPPT, ABCA1, ABCC5, ABCD3, ABCE1, ABCF2, ABHD10, ABHD12, ABHD17B, ABHD2, ABHD3, ABI2, ABL1, ABL2, ABLIM1, ABRAXAS2, AC004922.1, AC010463.1, AC012213.5, AC018809.3, AC027644.4, AC068946.2, AC079594.1, AC118553.2,
AC124312.1, AC132217.2, AC136475.9, ACADSB, ACBD3, ACBD5, ACD, ACSL1, ACSL3, ACSL4, ACTL6A, ACVR1, ACVR2B, ADAM22, ADAM23, ADAM9, ADAR, ADARB1, ADCY1, ADCY2, ADCY9, ADGRB3, ADGRF5, ADGRL1, ADH5,
ADIPOR2, ADNP2, ADPRH, ADRA2A, AFAP1L1, AFF1, AFF4, AFG3L2, AGFG1, AGO1, AGO4, AGPAT3, AGRN, AGTPBP1, AHDC1, AHR, AHRR, AIDA, AJUBA, AK2, AK4, AKAP1, AKAP11, AKAP9, AKIRIN2,
AKTIP, AL033529.1, AL035461.3, AL049844.1, AL121758.1, AL135905.2, AL136295.5, AL358113.1, AL451062.2, AL591806.2, ALCAM, ALDH3A2, ALG13, ALPP, AMER1, AMMECR1, AMOTL1, AMOTL2, AMPD3, ANAPC15, ANGEL2, ANK2, ANKFY1, ANKIB1, ANKLE2,
ANKRD12, ANKRD13C, ANKRD28, ANKRD29, ANKRD50, ANKRD52, ANKRD54, ANO6, ANTXR2, ANXA4, AP1G1, AP1S3, AP3B1, AP3M1, AP4E1, APCDD1, APH1A, APMAP, APOL6, APPL1, AQP1, AR, ARAP2, ARCN1, ARF4,
ARF6, ARHGAP1, ARHGAP12, ARHGAP24, ARHGAP31, ARHGAP35, ARHGAP42, ARHGAP5, ARHGEF12, ARHGEF17, ARHGEF26, ARID3A, ARID4A, ARID4B, ARID5B, ARK2C, ARK2N, ARL1, ARL13B, ARL4A, ARL6IP1, ARL8B, ARLN, ARMC5, ARMH3,
ARPC1A, ARPC5L, ARPP19, ARRB1, ARRDC3, ASAP1, ASAP2, ASB1, ASB6, ASF1A, ASH1L, ASIC1, ASPH, ATG101, ATG14, ATG16L1, ATG2A, ATG2B, ATG4D, ATG9A, ATL3, ATM, ATMIN, ATP11A, ATP11B,
ATP13A3, ATP1B1, ATP2A2, ATP2B1, ATP2B2, ATP2B4, ATP2C1, ATP5MJ, ATP5PB, ATP6AP2, ATP6V0A1, ATP6V0B, ATP6V0D1, ATP6V0E1, ATP6V1B2, ATP6V1C1, ATP6V1D, ATP8A1, ATRAID, ATRN, ATXN1, ATXN2, ATXN3, ATXN7L1, AURKB,
AXL, AZIN1, B2M, B3GAT3, B4GALT2, B4GALT5, B4GALT6, BABAM1, BACE1, BAG3, BAG5, BAHD1, BAK1, BAMBI, BASP1, BAZ2A, BBS7, BBX, BCAP29, BCAS1, BCCIP, BCL11A, BCL11B, BCL2L11, BCL2L13,
BCL2L2, BCL2L2-PABPN1, BCL7A, BCL9L, BECN1, BEND4, BEX3, BHLHE40, BHLHE41, BICD2, BIRC5, BIRC6, BLCAP, BMP6, BMPR2, BNC2, BRK1, BRMS1L, BROX, BRWD1, BRWD3, BTBD10, BTBD3, BTBD7, BTF3L4,
BTG1, BTG3, BTN2A2, BUB3, BUD23, C12orf75, C12orf76, C19orf12, C19orf53, C1D, C1GALT1, C1orf116, C1orf198, C1S, C22orf39, C2orf68, C5, C5orf24, C6orf141, C6orf62, C9orf72, CA12, CAAP1, CABLES1, CACUL1,
CADM1, CADM2, CALD1, CALM1, CALM2, CALU, CAMK2D, CAMK2N1, CAMK2N2, CAMSAP2, CAMTA1, CAND1, CANX, CAP1, CAPRIN1, CAPRIN2, CAPZB, CARHSP1, CASP8, CAV1, CAV2, CAVIN1, CBFB, CBX1, CBX5,
CBX6, CBX7, CBY1, CC2D1B, CCDC126, CCDC137, CCDC3, CCDC32, CCDC6, CCDC71L, CCDC88A, CCDC92, CCN1, CCNA2, CCND2, CCND3, CCNG2, CCNI, CCNY, CCNYL1, CCP110, CCSAP, CCT6A, CD151, CD164,
CD276, CD2AP, CD302, CD44, CD69, CD93, CDAN1, CDC14A, CDC37L1, CDC42, CDC42BPB, CDC42EP4, CDC42SE2, CDC50A, CDC73, CDCA7L, CDH13, CDH2, CDK19, CDK2, CDK2AP2, CDK5R1, CDK6, CDK8, CDKN1A,
CDS1, CDV3, CDYL, CEBPG, CELF2, CELSR2, CEMIP2, CENPQ, CENPX, CEP120, CEP164, CEP350, CEP44, CEP55, CEP57, CEP97, CERCAM, CERS6, CFL2, CFLAR, CGGBP1, CHD1, CHD2, CHD5, CHD7,
CHD9, CHERP, CHIC1, CHML, CHMP1B, CHMP3, CHMP7, CHP1, CHRM2, CHTOP, CHUK, CHURC1, CIAO1, CIP2A, CIT, CKAP2, CLCN3, CLCN4, CLCN5, CLCN6, CLDN1, CLDND1, CLIC4, CLIP1, CLIP4,
CLN6, CLOCK, CLSTN3, CLTC, CLU, CLUH, CMKLR1, CMPK1, CMTM3, CMTM6, CMTR1, CMYA5, CNIH1, CNIH4, CNNM3, CNOT1, CNOT12, CNOT2, CNOT4, CNOT6, CNOT6L, CNOT7, CNPY3, CNR1, CNTNAP2,
COG3, COG5, COL18A1, COL4A1, COL4A2, COL6A1, COLGALT1, COMMD3, COMMD6, COQ9, CORO1A, COX10, COX18, COX20, COX5B, COX7A2L, CPA4, CPD, CPEB2, CPEB4, CPOX, CPPED1, CPS1, CR2, CRAMP1,
CREB1, CREB3L2, CREB5, CREBZF, CRELD1, CRIM1, CRKL, CRLS1, CRTC3, CRY1, CRY2, CRYBG3, CSDE1, CSF1, CSGALNACT1, CSK, CSNK1A1, CSNK1G1, CSNK2A1, CSRNP1, CSRNP3, CSTB, CTDSP1, CTDSPL, CTSA,
CTSB, CUL3, CUL5, CUX1, CX3CL1, CXCL12, CXCL6, CYB561, CYB561A3, CYB5R4, CYBRD1, CYLD, CYP20A1, CYTH1, CYTH3, CZIB, DAAM1, DAB2, DAD1, DAPK1, DARS1, DAZAP2, DCAF10, DCAF7, DCAF8,
DCBLD2, DCP1A, DCP2, DCTN4, DCUN1D1, DCUN1D3, DCUN1D4, DDAH1, DDI2, DDN, DDX17, DDX3X, DDX3Y, DDX46, DDX5, DDX54, DDX6, DEDD, DEF8, DEK, DENND10, DENND4C, DENND6A, DEPDC1, DEPP1,
DFFA, DGCR2, DGKE, DGKH, DHDDS, DHX15, DICER1, DIP2B, DIPK2A, DIS3L2, DKC1, DKK1, DLC1, DLD, DLG5, DMKN, DMPK, DMRT3, DMRTA2, DMXL1, DNAJB12, DNAJB9, DNAJC24, DNAJC3, DNAJC5,
DNM1L, DNM2, DNM3, DOCK6, DORIP1, DPAGT1, DPP3, DPP8, DPPA4, DPYSL2, DRAM1, DSC2, DSEL, DSN1, DST, DSTYK, DUS4L-BCAP29, DUSP22, DUSP3, DUT, DYNC1LI2, DYNLL2, DYRK1A, DYRK1B, DYRK2,
E2F1, E2F3, E2F7, EDC4, EDEM1, EDN1, EDNRA, EEIG1, EFCAB14, EFNA4, EFNB1, EFNB2, EFR3A, EGLN3, EGR3, EHD4, EIF1AD, EIF2AK2, EIF2AK3, EIF2AK4, EIF4E2, EIF4E3, EIF4EBP2, EIF4G2, EIF4H,
EIF5, EIF5A2, ELAPOR2, ELF1, ELK3, ELL2, ELMO1, EMG1, EMP1, EMSY, ENDOD1, ENG, ENPP4, ENPP5, ENSA, ENTPD5, EOGT, EP300, EP400, EPAS1, EPB41L1, EPB41L2, EPB41L3, EPB41L5, EPC1,
EPC2, EPDR1, EPG5, EPHA4, EPHB4, EPS15, ERAP1, ERBB3, ERBIN, ERC1, ERCC6, EREG, ERF, ERGIC1, ERLIN1, ERMP1, ERP44, ERRFI1, ESR1, ESRRA, ETHE1, ETNK1, ETS1, ETV1, ETV3,
ETV5, EXOC5, EYA3, EZH1, F11R, F3, FADS1, FADS2, FAF2, FAM110C, FAM120A, FAM135A, FAM13A, FAM13B, FAM169A, FAM174A, FAM216A, FAM219A, FAM222A, FAM222B, FAM234A, FAM43A, FAM81A, FANCA, FANCM,
FASTK, FASTKD4, FAT3, FAXC, FBN1, FBXL5, FBXO10, FBXO28, FBXO31, FBXO45, FBXO9, FBXW11, FCHO2, FEM1B, FERMT2, FGF2, FHIP2A, FHIP2B, FICD, FIGN, FILIP1L, FIRRM, FJX1, FKBP9, FKTN,
FLOT2, FMNL3, FMR1, FNBP1, FNBP1L, FNBP4, FOS, FOSL1, FOSL2, FOXA1, FOXF1, FOXF2, FOXJ3, FOXK2, FOXP1, FOXQ1, FOXRED2, FRMD6, FRS2, FRY, FRYL, FRZB, FSCN1, FUCA2, FUT9,
FXN, FXR1, FYCO1, FYN, FZD3, FZD4, FZD5, FZD6, G0S2, G3BP1, G3BP2, G6PD, GAB1, GABRA1, GADD45A, GADD45B, GALC, GALNT13, GALNT4, GAN, GAP43, GAPVD1, GAREM1, GAS1, GASK1B,
GATA3, GATAD1, GATAD2B, GATD1, GBF1, GBP3, GCC2, GCH1, GDA, GFAP, GFRA1, GGA1, GGA2, GID8, GIGYF2, GIT2, GLE1, GLRA3, GLRX5, GLUD1, GMEB1, GMFB, GMPPA, GNAQ, GNB5,
GNL3L, GNPNAT1, GNPTAB, GNS, GOLM1, GOLT1B, GOPC, GORASP1, GORASP2, GPATCH2, GPATCH8, GPCPD1, GPER1, GPR107, GPR137C, GPR155, GPR161, GPR176, GPR180, GPRC5A, GPRC5B, GPT2, GRAMD1A, GRAMD1B, GRB10,
GRHL1, GRHL2, GRIN2A, GRK2, GRK3, GRSF1, GSE1, GTF3C4, GTPBP10, GUCY1A1, H6PD, HABP4, HACD2, HACD3, HADHA, HADHB, HAUS6, HBP1, HBS1L, HCCS, HCFC2, HDDC2, HDGF, HEATR5A, HECA,
HECTD1, HEG1, HES1, HEY2, HHEX, HIF1A, HIF1AN, HIP1, HIP1R, HIPK3, HIRA, HIVEP2, HK2, HLA-B, HLF, HMBOX1, HMCES, HMGA2, HMGB3, HNRNPF, HNRNPH1, HNRNPUL1, HOMER1, HOXA1, HOXA3,
HOXA5, HOXB3, HOXC11, HOXC8, HOXD1, HPGD, HPRT1, HSD17B11, HSP90AA1, HSP90B1, HSPA13, HSPA8, HTATIP2, HTD2, HYCC2, IBA57, ICMT, ICOSLG, IER3IP1, IER5L, IFIT5, IFITM1, IFNAR1, IFNAR2, IFRD2,
IGDCC3, IGF1, IGF2, IGF2BP1, IGF2R, IGFBP5, IKBIP, IKBKB, IKZF2, IKZF5, IL1RAP, IL6ST, ILF3, IMPACT, IMPDH1, INHBA, INHBB, INO80, INPP4A, INSIG1, INTS6L, IPO8, IPO9, IQANK1, IQSEC2,
IRAK2, IRF1, IRF2BP2, IRF2BPL, IRF8, IRX4, ISCA1, ITCH, ITGA11, ITGA3, ITGA4, ITGA5, ITGA6, ITGB8, ITPA, ITPK1, ITPKB, ITPR1, ITPRID2, ITPRIPL2, ITSN1, ITSN2, JADE1, JAG2, JAK1,
JAKMIP1, JARID2, JCAD, JMY, JPT2, JTB, KAT6A, KAT7, KATNAL1, KATNBL1, KAZN, KBTBD2, KBTBD6, KBTBD8, KCNA1, KCNC2, KCNJ10, KCTD10, KCTD15, KCTD20, KDM2A, KDM4B, KDM5B, KDM6B, KHDRBS1,
KIAA0319L, KIAA1191, KIAA1217, KIAA1549, KIF13A, KIF14, KIF16B, KIF1A, KIF1B, KIF23, KIF3A, KIF5A, KIF5C, KIT, KLC2, KLF10, KLF11, KLF13, KLF3, KLF4, KLF6, KLF7, KLHL11, KLHL18, KLHL2,
KLHL20, KLHL21, KLHL28, KLHL3, KLHL5, KLLN, KMT2A, KMT2B, KMT2C, KMT2E, KNL1, KPNA1, KPNB1, LAMB2, LAMC1, LAMP1, LAMP2, LAMP3, LAPTM4A, LARP1, LARP1B, LARP4, LARP4B, LARS1, LASP1,
LBR, LCLAT1, LCOR, LCORL, LCP1, LDAF1, LDB3, LDLR, LDLRAD3, LDOC1, LEFTY1, LEPROTL1, LGALSL, LIFR, LIG4, LIMA1, LIMK1, LIN7B, LIPA, LIPG, LIPT1, LLGL1, LMBR1, LMLN, LMTK2,
LNPEP, LNX2, LONP2, LONRF1, LONRF2, LONRF3, LPGAT1, LPIN1, LPP, LRCH1, LRIG1, LRP1, LRP12, LRP6, LRP8, LRPAP1, LRPPRC, LRRC41, LRRC57, LRRC58, LRRK2, LSM14A, LSM14B, LTAP1, LTBP1,
LTBP2, LTBP4, LTO1, LYPLA1, LYRM2, LYRM7, LYSMD2, LYSMD3, LZIC, M6PR, MAB21L1, MACIR, MAF, MAF1, MAFB, MAFF, MAFG, MAGOHB, MAK16, MALT1, MAML1, MAML3, MAN1C1, MANBAL, MAP1B,
MAP2K1, MAP3K1, MAP3K12, MAP3K14, MAP3K2, MAP3K20, MAP3K21, MAP3K3, MAP3K5, MAP3K9, MAP4, MAP4K4, MAP4K5, MAP7, MAPK1, MAPK10, MAPK11, MAPK6, MAPRE1, MAPRE3, MARCHF7, MARK3, MASTL, MAT2B, MATCAP2,
MB21D2, MBD2, MBD3, MBD4, MBNL1, MBNL3, MBTPS2, MCC, MCM7, MCPH1, MDFIC, MDM4, MECP2, MED13L, MED14, MED15, MED6, MED7, MED9, MEF2A, MEMO1, MET, METTL14, MEX3D, MFF,
MFSD8, MGA, MGAT4A, MGRN1, MICAL2, MID1, MID1IP1, MIDN, MIEF1, MIER1, MIER3, MIGA1, MIGA2, MIMS1, MINDY2, MIOS, MKLN1, MKRN1, MKRN3, MLEC, MLLT1, MLLT10, MLLT6, MLXIP, MMACHC,
MMD, MMGT1, MMP1, MMP14, MMP15, MMP2, MNT, MOB3A, MPDU1, MPDZ, MPHOSPH9, MPPED2, MPRIP, MRAS, MREG, MRPS25, MS4A1, MSANTD4, MSI2, MSMO1, MSTO1, MTA2, MTCL1, MTF1, MTFR1,
MTHFR, MTMR1, MTMR10, MTMR12, MTMR4, MTMR6, MTMR9, MTPN, MTRFR, MTSS1, MTSS2, MTURN, MTX3, MVK, MXD1, MXI1, MYADM, MYB, MYBL1, MYH10, MYLIP, MYLK, MYNN, MYO10, MYO9A,
MYT1L, NAA30, NAA40, NAA50, NAB1, NABP1, NACC2, NAGA, NAGK, NAP1L1, NAT14, NAV2, NBEA, NBL1, NCAM1, NCAPD2, NCEH1, NCKAP5, NCKIPSD, NCLN, NCOA1, NCOA3, NDEL1, NDST1, NDUFAF3,
NECTIN1, NEDD4L, NEGR1, NETO2, NEU3, NF1, NF2, NFAT5, NFATC2IP, NFE2L1, NFIA, NFIB, NFIC, NFIX, NFYC, NIBAN1, NID1, NIN, NIPA1, NKAPD1, NKIRAS1, NKX3-2, NME7, NMI, NNT,
NOG, NOL10, NOL4L, NOTCH1, NOVA1, NOVA2, NPAS2, NPAT, NPEPL1, NPHP3, NPLOC4, NPNT, NPTN, NPTX1, NPY1R, NR2C2, NR2C2AP, NR3C1, NRARP, NRBF2, NRBP1, NREP, NRP1, NRP2, NSD2,
NSD3, NSG1, NSL1, NSUN2, NT5C2, NT5DC3, NT5E, NTN4, NUCKS1, NUDT10, NUDT8, NUFIP2, NUP153, NUP50, NUP58, NUS1, NXF1, NXPE3, OAS3, OCRL, OGA, OGT, OLR1, ONECUT2, ORAI1,
ORMDL1, OSBP, OSBPL10, OSBPL11, OSBPL1A, OSR2, OSTF1, OTUD3, OTUD4, OTUD5, P3H1, PABPN1, PACS1, PAFAH1B1, PAFAH1B2, PAGR1, PAICS, PALM, PALM2AKAP2, PALS1, PAN3, PANK2, PANK3, PANX1, PAPOLA,
PAQR8, PARD6B, PARP1, PARVA, PATL1, PAX6, PBXIP1, PC, PCBD1, PCGF5, PCMTD1, PCNX1, PCNX3, PCYOX1, PDCD10, PDCD1LG2, PDCD6-AHRR, PDE2A, PDE4B, PDE4D, PDE4DIP, PDGFB, PDGFRA, PDIA3, PDIK1L,
PDK1, PDK4, PDLIM1, PDLIM5, PDRG1, PDS5A, PDSS2, PDZD11, PDZD8, PEA15, PEAK1, PECAM1, PELI1, PER1, PEX26, PEX5L, PFKFB3, PFN2, PGAP1, PGAP6, PGM2L1, PGM5, PGP, PGRMC1, PHACTR2,
PHACTR4, PHAF1, PHAX, PHB1, PHC3, PHF12, PHF14, PHF20, PHF23, PHF3, PHGDH, PHLDB2, PHLPP2, PHTF2, PI4K2B, PI4KA, PICALM, PIGA, PIGK, PIGS, PIGY, PIK3C2A, PIK3CA, PIK3CB, PIK3R1,
PIK3R3, PIKFYVE, PINK1, PIP4K2A, PIP4P1, PITPNA, PKD2, PKDCC, PKIA, PKMYT1, PKN2, PLCB1, PLCL2, PLEKHA3, PLEKHB2, PLEKHF2, PLEKHH1, PLEKHO2, PLLP, PLPBP, PLSCR3, PLSCR4, PLXDC2, PLXNA2, PLXND1,
PML, PNKD, PNMA1, PNPLA6, PNPO, PNRC1, PNRC2, POC1B-GALNT4, PODXL, POFUT1, POGZ, POLDIP3, POLE4, POLH, POLQ, POLR1F, POLR3H, POP7, POU3F2, PPARG, PPHLN1, PPIB, PPIG, PPP1CB, PPP1R12A,
PPP1R12B, PPP1R14A, PPP1R14C, PPP1R15B, PPP1R16B, PPP1R21, PPP1R3B, PPP1R9A, PPP2CA, PPP2R1B, PPP2R5E, PPP3CA, PPP6R1, PPP6R2, PPP6R3, PRAG1, PRDX6, PRELID3B, PREX1, PRICKLE1, PRKAA1, PRKAA2, PRKACB, PRKAG2, PRKAR1A,
PRKCB, PRKD3, PRKDC, PRNP, PROX1, PRR14L, PRR15, PRRG4, PRUNE2, PSAP, PSD, PSEN1, PSMD12, PSMD9, PSME4, PSMF1, PSMG1, PSMG2, PTEN, PTGES3, PTGFRN, PTGS2, PTP4A1, PTPN1, PTPN14,
PTPN2, PTPN4, PTPN9, PTPRA, PTPRD, PTPRG, PTPRT, PUDP, PUF60, PUM2, PURB, PXDN, PXK, PXYLP1, PYURF, QDPR, QKI, QSER1, R3HDM1, R3HDM4, RAB10, RAB11FIP2, RAB11FIP4, RAB11FIP5, RAB12,
RAB14, RAB1B, RAB21, RAB30, RAB31, RAB34, RAB3GAP1, RAB40C, RAB5A, RAB5B, RAB8A, RAB8B, RABGAP1, RABGEF1, RAC2, RACGAP1, RAI2, RALGPS2, RALY, RAN, RANBP6, RAP1A, RAP2A, RAP2C, RAPGEF2,
RAPGEF5, RASA1, RASD1, RASGEF1A, RASGRF2, RASL11B, RASSF3, RASSF5, RB1, RBAK, RBBP6, RBBP8, RBFOX2, RBM17, RBM20, RBM24, RBM25, RBM47, RBMX, RBSN, RC3H2, RCC2, RCCD1, RCOR1, RDH11,
RDX, RELCH, RER1, REXO1, RFWD3, RFX3, RFX7, RGMA, RGMB, RHOA, RHOT1, RHOT2, RIC8A, RICTOR, RIF1, RIMS4, RIT1, RLIM, RMND5A, RNF103-CHMP3, RNF11, RNF128, RNF141, RNF145, RNF149,
RNF150, RNF152, RNF213, RNF217, RNF24, RNF31, RNF38, RNF41, RNPEPL1, RO60, ROBO1, ROCK2, ROGDI, RORB, RORC, RPA2, RPF2, RPL7L1, RPN1, RPP14, RPRD1A, RPRD1B, RPRD2, RPS6KA2, RPS6KA5,
RRAGD, RRM2B, RRP1B, RSBN1L, RSRP1, RTCA, RTKN, RTL6, RTL8A, RTN1, RTN3, RTN4, RUBCN, RUFY2, RUNDC1, RUNX1, RUNX1T1, RUNX3, RXRA, RXYLT1, S1PR1, SACM1L, SACS, SAMD10, SAMD8,
SAMTOR, SAR1B, SASH1, SAT1, SATB1, SATB2, SBF2, SBNO1, SC5D, SCAF11, SCAMP2, SCAMP5, SCAP, SCARA3, SCCPDH, SCML2, SCN1A, SCN1B, SCO1, SCP2, SDC4, SDHAF2, SEC11A, SEC14L1, SEC16A,
SEC22A, SEC23B, SEC23IP, SECISBP2L, SEL1L, SEL1L3, SELENOF, SELENOI, SELENOT, SEMA4B, SEMA7A, SEPTIN2, SEPTIN4, SEPTIN8, SEPTIN9, SERBP1, SERINC3, SERPINE1, SERTAD2, SESN1, SESN2, SESN3, SESTD1, SETD5, SETD7,
SFMBT1, SFXN5, SGCB, SGK3, SGMS1, SGTB, SH2B3, SH3BGRL2, SH3BP5, SH3PXD2A, SHANK2, SHE, SHOC2, SHROOM3, SHTN1, SIGMAR1, SIK1, SIK2, SIKE1, SIN3A, SIN3B, SIPA1L2, SIRPB1, SIRT7, SIX4,
SKI, SKIDA1, SKP1, SLAIN1, SLAIN2, SLC12A2, SLC12A7, SLC16A10, SLC16A14, SLC17A7, SLC1A2, SLC1A3, SLC1A4, SLC22A5, SLC24A3, SLC25A12, SLC25A23, SLC25A32, SLC25A36, SLC25A44, SLC25A46, SLC29A2, SLC2A1, SLC2A3, SLC2A4RG,
SLC30A10, SLC35D1, SLC35F1, SLC36A1, SLC38A1, SLC38A2, SLC39A10, SLC40A1, SLC41A1, SLC41A3, SLC43A2, SLC44A1, SLC46A1, SLC4A7, SLC5A3, SLC60A2, SLC6A6, SLC6A8, SLC71A1, SLC7A1, SLC7A11, SLC7A2, SLC7A5, SLC8A1, SLC9A2,
SLF2, SLMAP, SLTM, SLX9, SMAD2, SMAD4, SMAD5, SMAD7, SMARCAD1, SMARCD1, SMARCD2, SMCR8, SMG1, SMIM13, SMOC1, SMOC2, SMS, SMURF1, SMURF2, SMYD2, SNAP91, SNAPIN, SNIP1, SNN, SNRPD1,
SNTB1, SNTB2, SNX10, SNX16, SNX22, SNX27, SNX5, SNX6, SOBP, SOCS5, SOCS6, SOD2, SON, SOS1, SOS2, SOWAHC, SOX12, SOX4, SOX5, SP1, SPARCL1, SPART, SPATA2, SPECC1L, SPHK2,
SPIN1, SPIN4, SPIRE1, SPOCK1, SPOPL, SPRY4, SPTBN1, SPTSSB, SPTY2D1, SQLE, SRF, SRP54, SRPK1, SRPK2, SRPX, SRSF11, SRSF2, SRSF3, SRSF7, SRSF8, SRXN1, SSH1, SSH2, SSU72, ST3GAL3,
ST3GAL6, STAG1, STARD10, STARD13, STARD7, STAT3, STAU1, STC1, STC2, STIM2, STIMATE, STK11, STK17B, STK35, STK38, STK38L, STK4, STOM, STON2, STRN3, STX12, STX16, STX16-NPEPL1, STX3, STX4,
STX6, STX7, STYX, SUB1, SUGP2, SULF1, SUMF1, SUMF2, SUMO1, SUN2, SURF4, SVIL, SWSAP1, SYAP1, SYBU, SYDE1, SYN2, SYNCRIP, SYNJ1, SYNM, SYT1, SYT13, SYT16, SYT4, SZRD1,
TACC1, TAF4, TAF5L, TAGLN2, TANC1, TAOK1, TAOK3, TAX1BP1, TBC1D13, TBC1D14, TBC1D2B, TBC1D8, TBC1D9, TBCEL, TBL1X, TBL1XR1, TBPL1, TBX19, TBX3, TCEA1, TCF4, TCF7L1, TCIM, TEAD1, TEK,
TENM3, TENT2, TENT5A, TENT5B, TENT5C, TERF2, TES, TET3, TEX2, TEX261, TFAP2C, TFB1M, TFDP2, TGFB1I1, TGFBR1, TGFBR2, TGFBRAP1, TGIF2, TGOLN2, THAP1, THOP1, THRA, THSD4, THUMPD3, TIGAR,
TIGD5, TIMM23, TIMP2, TJP2, TLCD4, TLR7, TM2D2, TMBIM1, TMBIM6, TMCC1, TMED10, TMED7, TMEM109, TMEM127, TMEM151B, TMEM167B, TMEM168, TMEM170A, TMEM170B, TMEM183A, TMEM245, TMEM248, TMEM250, TMEM254, TMEM256-PLSCR3,
TMEM47, TMEM50A, TMEM50B, TMEM54, TMEM63B, TMEM64, TMEM87B, TMEM9, TMEM9B, TMF1, TMOD2, TMOD3, TMPPE, TMSB10, TMSB4X, TNFRSF10B, TNFRSF10D, TNFRSF19, TNFRSF21, TNFRSF8, TNFSF10, TNFSF11, TNFSF4, TNIP2, TNKS,
TNNT2, TNPO1, TNRC6A, TNRC6B, TNRC6C, TOB2, TOGARAM1, TOLLIP, TOM1L1, TOM1L2, TOMM70, TOPORS, TP53INP1, TP53RK, TPP1, TPRG1L, TRAK1, TRAK2, TRAM1, TRAPPC10, TRAPPC4, TRERF1, TRIB1, TRIM11, TRIM2,
TRIM23, TRIM24, TRIM3, TRIM37, TRIM4, TRIM59, TRIO, TRIOBP, TRIP10, TROAP, TRPC3, TRPS1, TSC1, TSC22D1, TSG101, TSHZ1, TSKU, TSPAN3, TSPAN9, TSPYL1, TSPYL2, TTC14, TTL, TTLL12, TTYH3,
TUBB4A, TUBB4B, TUBB6, TUBE1, TUBGCP4, TUBGCP5, TULP4, TVP23B, TWF1, TXNDC9, TXNIP, TXNRD1, TYW1, TYW1B, U2SURP, UBAP2L, UBB, UBC, UBE2D1, UBE2D2, UBE2D3, UBE2G1, UBE2G2, UBE2I, UBE2K,
UBE2W, UBE3B, UBE4A, UBN2, UBQLN1, UBR1, UBR3, UBR5, UBR7, UBXN2A, UBXN2B, UEVLD, UGCG, UGGT1, UGT8, UHMK1, UHRF1, ULK2, UNC119B, UNC45B, UQCRB, USB1, USF3, USP13, USP28,
USP3, USP31, USP32, USP33, USP37, USP38, USP47, USP48, USP6, USP9X, UTRN, VAMP1, VAMP3, VAMP4, VANGL1, VAV2, VCF1, VCP, VCPIP1, VCPKMT, VEZF1, VGLL4, VHL, VLDLR, VMP1,
VOPP1, VPS13C, VPS13D, VPS29, VPS37A, VPS37B, VPS37C, VPS50, VSIG10, VTI1B, WASL, WBP4, WDFY3, WDR1, WDR11, WDR20, WDR33, WDR36, WDR47, WDR59, WDR82, WEE1, WIPF2, WNK1, WNK3,
WRN, WRNIP1, WSB1, WWC3, XBP1, XPO4, XPO7, XRN1, XTBD1, XXYLT1, YES1, YIPF4, YIPF5, YME1L1, YPEL3, YTHDF2, YWHAB, YWHAG, YWHAH, YY1, ZBED4, ZBTB16, ZBTB18, ZBTB20, ZBTB33,
ZBTB35, ZBTB37, ZBTB38, ZBTB4, ZBTB41, ZBTB47, ZBTB5, ZBTB7A, ZBTB7B, ZBTB8A, ZC3H12C, ZC3H14, ZC3HAV1L, ZCCHC14, ZCCHC2, ZCCHC24, ZDHHC1, ZDHHC23, ZDHHC6, ZDHHC7, ZDHHC9, ZEB1, ZEB2, ZFAND5, ZFHX3,
ZFP91, ZFPM2, ZFYVE26, ZFYVE9, ZHX1, ZHX2, ZIC5, ZMAT3, ZNF107, ZNF12, ZNF134, ZNF148, ZNF2, ZNF202, ZNF217, ZNF236, ZNF24, ZNF25, ZNF250, ZNF264, ZNF274, ZNF275, ZNF282, ZNF3, ZNF317,
ZNF337, ZNF33B, ZNF367, ZNF417, ZNF441, ZNF445, ZNF451, ZNF507, ZNF512B, ZNF526, ZNF529, ZNF543, ZNF562, ZNF567, ZNF587, ZNF594, ZNF622, ZNF644, ZNF652, ZNF678, ZNF696, ZNF704, ZNF711, ZNF714, ZNF721,
ZNF738, ZNF747, ZNF791, ZNF800, ZNF827, ZNFX1, ZNHIT1, ZNHIT6, ZNRF3, ZSCAN25, ZSWIM6, ZXDB, ZYG11B
